Gene set: PMC10537413__F4
Species: Homo sapiens
Database: Harmonizome dataset PFOCR Pathway Figure Associations 2024
Description: Unraveling MYC’s Role in Orchestrating Tumor Intrinsic and Tumor Microenvironment Interactions Driving Tumorigenesis and Drug Resistance (Pathway Figure Optical Character Recognition, )
Study: PMC10537413
Link: https://pfocr.wikipathways.org/figures/PMC10537413__F4.html
Set type: pathway
Association: protein-pathway associations extracted from figures in published literature
Measurement: association by literature curation

Genes (10):
BRD4, CDK7, CDK9, MAX, MTOR, MYC, PLK1, USP28, USP36, USP7
